ciliary base
Xenopus laevis, Gene Ontology annotations

Area of the cilium (also called flagellum) where the basal body and the axoneme are anchored to the plasma membrane. The ciliary base encompasses the distal part of the basal body, transition fibers and transition zone and is structurally and functionally very distinct from the rest of the cilium. In this area proteins are sorted and filtered before entering the cilium, and many ciliary proteins localize specifically to this area.

Identifier: GO:0097546
Synonyms: cilial base; cilium base; flagellar base; flagellum base
Parent terms: is a cellular anatomical structure; part of cilium
Aspect: cellular component
Evidence codes: IEA electronic annotation; ISS sequence or structural similarity

Genes annotated directly (3):
- cibar1.L (CBY1 interacting BAR domain containing 1 L homeolog): located in, ISS
- cep126.L (centrosomal protein 126 L homeolog): located in, IEA
- cibar1.S (CBY1 interacting BAR domain containing 1 S homeolog): located in, ISS
